Organism: Xenopus tropicalis
Source: Gene Ontology annotations
Aspect: biological process
Evidence codes: IBA biological aspect of ancestor

Genes annotated directly (1):
- podxl (podocalyxin like): involved in, IBA

Further genes annotated to more specific terms (22):
akna, cblb, cd80, cd86, hhla2, lgals9, lgals9b, lgals9c, LOC100489320, LOC100496873, LOC101731191, LOC105945375, nexmif, pag1, pdcd1lg2, ptpn22, tmx1, tnfaip8l2, tnfrsf14, tnfrsf21, vsir, znf703

GO term: negative regulation of cell-cell adhesion
Any process that stops, prevents or reduces the rate or extent of cell adhesion to another cell.
Identifier: GO:0022408
Synonyms: down regulation of cell-cell adhesion; down-regulation of cell-cell adhesion; downregulation of cell-cell adhesion
Parent terms: is a negative regulation of cell adhesion; is a regulation of cell-cell adhesion
Regulates: negatively regulates cell-cell adhesion
Child terms with annotated genes: negative regulation of homotypic cell-cell adhesion (2); delamination (1); negative regulation of leukocyte cell-cell adhesion (18); negative regulation of cell-cell adhesion mediated by cadherin (1)
